GO term: negative regulation of protein localization to endosome
Species: Mus musculus
Database: Gene Ontology annotations
Description: Any process that stops, prevents or reduces the frequency, rate or extent of protein localization to endosome.
Identifier: GO:1905667
Synonyms: down regulation of protein localisation in endosome; down regulation of protein localization in endosome; down regulation of protein localization to endosome; down-regulation of protein localisation in endosome; down-regulation of protein localization in endosome; down-regulation of protein localization to endosome
Parent terms: is a negative regulation of protein localization; is a regulation of protein localization to endosome
Regulates: negatively regulates protein localization to endosome
Aspect: biological process
Evidence codes: IEA electronic annotation; ISO sequence orthology; ISS sequence or structural similarity

Genes annotated directly (1):
- Ankrd13a (ankyrin repeat domain 13a): involved in, ISS; IEA; ISO
